familial adult myoclonic epilepsy 3
Rattus norvegicus, Rat Genome Database disease ontology annotations

A familial adult myoclonic epilepsy characterized by onset between 10 and 40 years of age of cortical tremor, mainly affecting the hands and voice that has material basis in a heterozygous 5-bp repeat expansion in the MARCHF6 gene on chromosome 5p15.2.

Identifier: DOID:0111695
Synonyms: FAME3; familial cortical myoclonic tremor and epilepsy 3; familial cortical myoclonic tremor with epilepsy 3; FCMTE3
Parent terms: is a autosomal dominant disease; is a familial adult myoclonic epilepsy
Evidence codes: ISO sequence orthology

Genes annotated directly (1):
- Marchf6 (membrane associated ring-CH-type finger 6): ISO from CTD; ISO from OMIM; ISO from ClinVar PMID:25741868
